# exocyst localization (GO:0051601)

Organism: Homo sapiens
Source: miEAA, GO Annotations indirect mature

microRNAs (25):
hsa-miR-1-3p hsa-miR-1306-5p hsa-miR-155-5p hsa-miR-16-5p hsa-miR-184 hsa-miR-1910-3p hsa-miR-2682-5p hsa-miR-298 hsa-miR-30a-5p hsa-miR-3130-3p hsa-miR-335-5p hsa-miR-34b-5p hsa-miR-449c-5p hsa-miR-4685-5p hsa-miR-500a-3p hsa-miR-6069 hsa-miR-6084 hsa-miR-6511a-5p hsa-miR-6804-3p hsa-miR-6808-5p hsa-miR-6837-5p hsa-miR-6893-5p hsa-miR-7-5p hsa-miR-8066 hsa-miR-940
